Organism: Homo sapiens
Source: miEAA, GO Annotations mature

microRNAs (11):
hsa-miR-106b-5p, hsa-miR-133a-3p, hsa-miR-145-5p, hsa-miR-199a-3p, hsa-miR-199b-3p, hsa-miR-19a-3p, hsa-miR-19b-3p, hsa-miR-20a-5p, hsa-miR-21-5p, hsa-miR-24-3p, hsa-miR-30e-5p

microRNA set: negative regulation of cardiac muscle cell apoptotic process (GO:0010667)
